Organism: Homo sapiens
Source: miEAA, miRPathDB GO Biological process mature

microRNAs (1):
- hsa-miR-1-3p

microRNA set: renal filtration
